GOBP_NUCLEOTIDE_TRANSPORT
Mus musculus, MSigDB 2026.2.Mm, GO biological process

nucleotide transport

Exact source: GO:0006862

Members (43):
Slc25a17, Epg5, Lrrc8e, Abcc6, Ank, Slc35b1, Slc25a51, Slc25a41, Slc25a54, Gja1, Lrrc8a, Slc46a2, Gjb1, Shoc2, Calhm2, Slc25a53, Abcc5, Slc25a47, Abcc1, Slc25a24, Lrrc8c, Slc25a32, Slc17a9, Abcc4, Calhm6,
Slc35b2, Slc25a4, Slc25a42, P2rx7, Slc35b3, Calhm1, Adcy10, Cd47, Slc19a1, Panx1, Slc25a5, Slc25a23, Slc25a31, Slc25a25, Lrrc8b, Slc25a36, Calhm3, Slc25a33
